Gene list: PMC3841024 F4
Species: Homo sapiens
Database: Enrichr library PFOCR Pathways 2023
Study: PMC3841024
Set type: genes read from a pathway figure of a published paper
Resource: https://pfocr.wikipathways.org/

Genes (10):
CALCA, CEACAM1, CEACAM2, EREG, FOSL1, FOXO3, IGFBP5, PDGFD, PLAC8, PTGS2
